Lower limb pain
Homo sapiens, Human Phenotype Ontology gene annotations

An unpleasant sensation characterized by physical discomfort (such as pricking, throbbing, or aching) localized to the leg.

Identifier: HP:0012514
Synonyms: Leg pain
Parent terms: is a Limb pain
Child terms with annotated genes: Foot pain (6); Knee pain (20); Ankle pain (6)

Genes with this phenotype in their diseases (22):
- ACP5 (acid phosphatase 5, tartrate resistant): Spondyloenchondrodysplasia (ORPHA:1855, occasional)
- ALDH18A1 (aldehyde dehydrogenase 18 family member A1): Autosomal dominant spastic paraplegia type 9A (ORPHA:447753, occasional)
- ERLIN1 (ER lipid raft associated 1): Autosomal recessive spastic paraplegia type 62 (ORPHA:401785, occasional)
- FDXR (ferredoxin reductase): multiple mitochondrial dysfunctions syndrome 9B (OMIM:620887, 1/1)
- HEPHL1 (hephaestin like 1): pili torti-developmental delay-neurological abnormalities syndrome (OMIM:261990, 1/1)
- HTRA1 (HtrA serine peptidase 1): Cerebral autosomal recessive arteriopathy-subcortical infarcts-leukoencephalopathy (ORPHA:199354, frequent)
- KRT16 (keratin 16): Pachyonychia congenita (ORPHA:2309, very frequent)
- KRT17 (keratin 17): Pachyonychia congenita (ORPHA:2309, very frequent)
- KRT6A (keratin 6A): Pachyonychia congenita (ORPHA:2309, very frequent)
- KRT6B (keratin 6B): Pachyonychia congenita (ORPHA:2309, very frequent)
- MME (membrane metalloendopeptidase): spinocerebellar ataxia 43 (OMIM:617018, 2/7)
- MT-ATP6 (mitochondrially encoded ATP synthase 6): MT-ATP6-related mitochondrial spastic paraplegia (ORPHA:320360, very frequent)
- MT-TK (mitochondrially encoded tRNA lysine): Mitochondrial DNA-related cardiomyopathy and hearing loss (ORPHA:1349, frequent)
- NAGLU (N-acetyl-alpha-glucosaminidase): Charcot-Marie-Tooth disease axonal type 2V (OMIM:616491, 20/20)
- NLRP12 (NLR family pyrin domain containing 12): familial cold autoinflammatory syndrome 2 (OMIM:611762, 2/3)
- PRKRA (protein activator of interferon induced protein kinase EIF2AK2): Dystonia 16 (ORPHA:210571, frequent); dystonia 16 (OMIM:612067)
- RASA1 (RAS p21 protein activator 1): Parkes Weber syndrome (ORPHA:90307, occasional)
- SCN4A (sodium voltage-gated channel alpha subunit 4): paramyotonia congenita of Von Eulenburg (OMIM:168300, 1/1)
- SCO2 (synthesis of cytochrome C oxidase 2): cardioencephalomyopathy, fatal infantile, due to cytochrome c oxidase deficiency 1 (OMIM:604377, 1/1)
- SPG7 (SPG7 matrix AAA peptidase subunit, paraplegin): Spastic paraplegia type 7 (ORPHA:99013, very rare)
- TGFB1 (transforming growth factor beta 1): Camurati-Engelmann disease (OMIM:131300, 4/4)
- TGFB2 (transforming growth factor beta 2): Camurati-Engelmann disease 2 (OMIM:606631)

Further genes annotated to more specific terms (27):
FLNA COL11A1 MMP13 MATN3 MFN2 LEMD3 TBXAS1 MAFB COL9A2 HYAL1 SLCO2A1 COL9A3 GJB2 COL9A1 COL2A1 TONSL LMX1B KRT5 KRT14 COMP BSCL2 GJB6 LRP6 TRAPPC2 PLD4
HSPB8 B2M
